Organism: Homo sapiens
Source: ChEA3 tissue library, other lower GI
Content: genes co-expressed with the factor in samples of this tissue

Co-expressed genes (299):
ADO, LGALS8, ZNF256, RAP2C, RNF14, TAF5L, FAM220A, ANKRD18EP, ZNF137P, MOSMO, CCNYL1, LL22NC03-80A10.6, UMAD1, AP3S1, RAB6A, MIER3, RAB18, SMURF2, KCTD9, AUH, B4GALT6, MMADHC, IMPA1, PLGLB1, RNF103,
ITFG1, IFT70A, API5, ADSS2, SNX16, MOB1A, SPTLC1, RMDN2, SHLD2, SLC25A24, SUCLA2, ZNF322, NFE2L2, EPB41L5, EIF2AK3, ADCY10P1, ZNF23, PRDM10, TLCD4-RWDD3, SERPINB8, KLHL42, PPTC7, NIPA1, GRPEL2, WDR89,
ARHGAP42, NPM1P25, KLRA1P, GOLM2, SLC19A2, ETV3, RAB11FIP2, RRN3, AASDHPPT, GPR137B, MIS12, GTF2IP14, UBL3, TBCE, RNF2, HDHD2, PIP4P2, DYNC1LI2, SEC22B, TMF1, EGLN1, CSNK1A1, GALNT7, HIGD1A, ZNF404,
CCSAP, ZDHHC20, FAR2, HNRNPA1L2, DENND6A, ZNF211, CPEB2, CHUK, ANKEF1, ZNF75D, CYP2U1, DONSON, OR2C3, TMEM128, ABI1, PDCD6IP, ERLEC1P1, VWA7, MFSD1, TMEM9B, TAB3, IDI1, OSGEPL1, MTURN, NDUFV2P1,
C3orf38, HNRNPA1P16, ZFP3, ROCK1, RPS6KB1, RCAN3, FRMD3, PAXBP1, RGPD2, DPH3, LYPLAL1, MTM1, BMS1P10, PTP4A1, HERC5, C2orf69, SLC6A17, BEND7, ZNF140, IDS, ROCK1P1, ZSCAN20, SAP30, RMP64, ZNF845,
STX6, HMGN4, SLC30A5, UGP2, PTPN21, CTD-2062F14.2, LNX1, RP5-1173I20.1, C5orf34, PAQR3, RP11-568K15.1, UTS2B, TMX2P1, CLDND1, OBI1, STXBP3, RP11-335G20.7, FBXL3, TARDBP, RNF11, LRRC37A6P, C6orf120, EHHADH, STXBP5, UBE2Q2,
SLC35A1, CTB-16J4.1, IFT70B, SNRK, PNRC2, KLRC4-KLRK1, ZNF410, NAB1, STAT4, CDK8, TMEM167A, PGGT1B, ZNF823, HYCC2, ZXDB, TEX21P, FBXW11, PPM1A, UBE2A, RP11-240B13.2, TRIM39, AP5M1, ZBTB1, INTS12, CREB1,
RAB5A, TBK1, NEK7, WDR26, ZNF763, GABPA, SLC35A5, CTD-2331H12.8, PRKAB2, CNOT8, DIRC3, SPATA9, ASAP2, ZNF700, ORC3, ZNF25, OTUD1, MFAP3, RP11-488L18.4, ZNF28, PRKAA1, ZNF41, RAB10, DUXAP8, TMEM71,
LDHAL6FP, YPEL2, RAB40A, ARK2N, HDX, ACER3, BEND3, TMEM65, BMS1P22, ATP6V1C1, SMIM15, DPY19L4, TBC1D15, UHRF2, UBE2D3, ACVR2A, RP11-204M4.2, IKZF5, PPP4R1L, SIAH2, NANP, SERINC1, YPEL5, CPEB3, CHM,
RP11-814E24.3, AC016577.1, YAP1, NDFIP1, SS18, TWF1, CRY1, RP11-835E18.4, ZNF17, XX-CR54.1, MTFR1, CD2AP, CCDC144NL, NBEAP3, AC097374.2, ACBD3, VDAC1P8, MCMDC2, FAM8A1, ITPRIPL2, VAMP4, PLPP6, STRN, RP11-496H1.1, SGMS2,
TBC1D23, C5orf15, BROX, IGIP, ZNRF2, SPPL2A, RDH14, GNPNAT1, ZNF812P, ERCC8, FBXO3, LAMTOR3, PEX1, MAP4K5, CPOX, FAM149B1, TRAK2, TRIM52, ABCD3, ZNF883, TFRC, BTBD10, TP53INP1, TAF1A, MARCHF5,
PPP3CC, RNF139, POT1, UBE2D1, AC069282.6, MME, LRP11, FRG1CP, FHIP2A, P2RY1, L3HYPDH, GPD1L, ZNF761, PRKCI, UBE2J1, ZBED5, BEND3P1, FCF1P2, ANKRD6, RP11-632K20.2, BTBD1, TRMT1L, ZNF181, PPP3R1

Transcription factor: MXI1 (MAX interactor 1, dimerization protein)
